Relations of Homo sapiens SCGB3A1 in MSigDB transcription factor motif sets, through Pathway Commons

SCGB3A1 has its expression controlled by LEF1; STAT6; ZIC1.